regulation of blood coagulation (GO:0030193)
Homo sapiens, miEAA, GO Annotations indirect mature

microRNAs (244):
hsa-let-7a-5p, hsa-let-7b-5p, hsa-miR-1-3p, hsa-miR-103a-3p, hsa-miR-106a-5p, hsa-miR-106b-5p, hsa-miR-107, hsa-miR-10a-5p, hsa-miR-10b-5p, hsa-miR-1185-1-3p, hsa-miR-1185-2-3p, hsa-miR-1193, hsa-miR-1206, hsa-miR-122-5p, hsa-miR-1224-3p, hsa-miR-1233-5p, hsa-miR-1238-3p, hsa-miR-124-3p, hsa-miR-1249-5p, hsa-miR-1260a, hsa-miR-1260b, hsa-miR-1261, hsa-miR-1266-3p, hsa-miR-1273h-5p, hsa-miR-1277-5p,
hsa-miR-128-3p, hsa-miR-129-1-3p, hsa-miR-129-2-3p, hsa-miR-1290, hsa-miR-1304-3p, hsa-miR-1306-5p, hsa-miR-130a-3p, hsa-miR-130b-3p, hsa-miR-1343-3p, hsa-miR-143-5p, hsa-miR-149-3p, hsa-miR-150-5p, hsa-miR-16-5p, hsa-miR-17-5p, hsa-miR-1827, hsa-miR-185-5p, hsa-miR-186-3p, hsa-miR-187-3p, hsa-miR-190a-3p, hsa-miR-1911-3p, hsa-miR-192-5p, hsa-miR-194-5p, hsa-miR-1976, hsa-miR-199a-3p, hsa-miR-199a-5p,
hsa-miR-200a-3p, hsa-miR-203a-3p, hsa-miR-205-3p, hsa-miR-208a-5p, hsa-miR-208b-5p, hsa-miR-20a-5p, hsa-miR-20b-5p, hsa-miR-2116-3p, hsa-miR-212-5p, hsa-miR-218-5p, hsa-miR-223-5p, hsa-miR-23a-3p, hsa-miR-25-5p, hsa-miR-26b-5p, hsa-miR-301a-3p, hsa-miR-301b-3p, hsa-miR-302a-3p, hsa-miR-302b-3p, hsa-miR-302c-3p, hsa-miR-302d-3p, hsa-miR-302e, hsa-miR-30b-3p, hsa-miR-3135b, hsa-miR-3140-3p, hsa-miR-3153,
hsa-miR-3167, hsa-miR-3201, hsa-miR-329-3p, hsa-miR-335-5p, hsa-miR-338-5p, hsa-miR-33b-3p, hsa-miR-34b-3p, hsa-miR-34b-5p, hsa-miR-34c-5p, hsa-miR-3609, hsa-miR-3614-5p, hsa-miR-362-3p, hsa-miR-3652, hsa-miR-3655, hsa-miR-3659, hsa-miR-3665, hsa-miR-3666, hsa-miR-367-5p, hsa-miR-3689a-3p, hsa-miR-3689b-3p, hsa-miR-3689c, hsa-miR-372-3p, hsa-miR-373-3p, hsa-miR-378a-5p, hsa-miR-378g,
hsa-miR-3929, hsa-miR-3941, hsa-miR-3973, hsa-miR-410-3p, hsa-miR-423-3p, hsa-miR-4277, hsa-miR-4279, hsa-miR-4295, hsa-miR-4297, hsa-miR-4423-5p, hsa-miR-4430, hsa-miR-4437, hsa-miR-4463, hsa-miR-4466, hsa-miR-4468, hsa-miR-4478, hsa-miR-4495, hsa-miR-450a-1-3p, hsa-miR-4514, hsa-miR-4517, hsa-miR-4524b-3p, hsa-miR-454-3p, hsa-miR-4645-5p, hsa-miR-4649-3p, hsa-miR-466,
hsa-miR-4672, hsa-miR-4673, hsa-miR-4674, hsa-miR-4691-5p, hsa-miR-4692, hsa-miR-4706, hsa-miR-4713-5p, hsa-miR-4722-5p, hsa-miR-4728-5p, hsa-miR-4731-5p, hsa-miR-4736, hsa-miR-4740-3p, hsa-miR-4749-5p, hsa-miR-4757-5p, hsa-miR-4763-5p, hsa-miR-4768-3p, hsa-miR-4768-5p, hsa-miR-4779, hsa-miR-4791, hsa-miR-4796-3p, hsa-miR-4797-5p, hsa-miR-483-3p, hsa-miR-485-5p, hsa-miR-5004-3p, hsa-miR-5011-5p,
hsa-miR-504-3p, hsa-miR-5089-5p, hsa-miR-511-3p, hsa-miR-512-3p, hsa-miR-515-3p, hsa-miR-5193, hsa-miR-519d-3p, hsa-miR-519e-3p, hsa-miR-520a-3p, hsa-miR-520b-3p, hsa-miR-520c-3p, hsa-miR-520d-3p, hsa-miR-520e-3p, hsa-miR-520g-3p, hsa-miR-520h, hsa-miR-526b-3p, hsa-miR-532-3p, hsa-miR-548ah-5p, hsa-miR-556-5p, hsa-miR-5581-5p, hsa-miR-5589-5p, hsa-miR-5698, hsa-miR-584-3p, hsa-miR-603, hsa-miR-6077,
hsa-miR-6165, hsa-miR-619-5p, hsa-miR-627-3p, hsa-miR-640, hsa-miR-6499-3p, hsa-miR-6500-3p, hsa-miR-6501-5p, hsa-miR-6506-5p, hsa-miR-6514-3p, hsa-miR-660-3p, hsa-miR-662, hsa-miR-665, hsa-miR-670-3p, hsa-miR-6716-5p, hsa-miR-6733-5p, hsa-miR-6739-5p, hsa-miR-6742-3p, hsa-miR-6744-3p, hsa-miR-6746-5p, hsa-miR-6747-3p, hsa-miR-6749-3p, hsa-miR-675-5p, hsa-miR-6753-5p, hsa-miR-6771-5p, hsa-miR-6778-3p,
hsa-miR-6778-5p, hsa-miR-6779-5p, hsa-miR-6780a-5p, hsa-miR-6783-3p, hsa-miR-6785-5p, hsa-miR-6790-3p, hsa-miR-6792-3p, hsa-miR-6797-5p, hsa-miR-6799-5p, hsa-miR-6808-5p, hsa-miR-6812-3p, hsa-miR-6813-3p, hsa-miR-6814-5p, hsa-miR-6818-3p, hsa-miR-6821-3p, hsa-miR-6833-3p, hsa-miR-6843-3p, hsa-miR-6848-3p, hsa-miR-6852-5p, hsa-miR-6873-3p, hsa-miR-6878-3p, hsa-miR-6883-5p, hsa-miR-6884-5p, hsa-miR-6893-5p, hsa-miR-6894-3p,
hsa-miR-7-5p, hsa-miR-7106-5p, hsa-miR-7150, hsa-miR-7160-5p, hsa-miR-744-3p, hsa-miR-744-5p, hsa-miR-765, hsa-miR-766-5p, hsa-miR-8485, hsa-miR-873-5p, hsa-miR-876-5p, hsa-miR-877-3p, hsa-miR-9-5p, hsa-miR-92a-3p, hsa-miR-93-5p, hsa-miR-939-3p, hsa-miR-940, hsa-miR-942-5p, hsa-miR-9500
